Term: coenzyme Q10 deficiency disease
Species: Homo sapiens
Database: DISEASES (Jensen lab), knowledge channel; confidence from 1 to 5
Description: A mitochondrial metabolism disease that is characterized by a deficiency of CoQ10 resulting from reduced biosynthesis.
Identifier: DOID:0050730
Synonyms: coenzyme Q deficiency; CoQ Deficiency; primary coenzyme Q10 deficiency; primary CoQ10 deficiency; ubiquinone deficiency
Parent terms: is a mitochondrial metabolism disease; is a Ataxia; is a Muscle Weakness

Genes annotated directly: confidence 5, MedlinePlus (9):
COQ4, COQ6, COQ9, COQ8B, COQ8A, PDSS2, COQ2, COQ7, PDSS1
